Organism: Caenorhabditis elegans
Source: WormEnrichr library PPI Hubs BioGRID 2018
Set type: interaction partners of the named gene

Genes (9):
- elc-1 (Elongin-C)
- Y42H9AR.1 (PDZ GRASP-type domain-containing protein)
- act-5 (Actin)
- lrr-1 (PIF1/LRR1 pleckstrin homology domain-containing protein)
- spk-1 (Serine/threonine-protein kinase spk-1)
- atn-1 (Alpha-actinin, sarcomeric)
- lmn-1 (Lamin-1)
- agef-1 (SEC7 domain-containing protein)
- thum-1 (THUMP domain-containing protein)

Gene set: elb-1
